Organism: Homo sapiens
Source: miEAA, miRTarBase mature

microRNAs (13):
hsa-miR-1-3p hsa-miR-1199-5p hsa-miR-181a-5p hsa-miR-3136-5p hsa-miR-3177-5p hsa-miR-4439 hsa-miR-449b-3p hsa-miR-4513 hsa-miR-505-3p hsa-miR-6751-3p hsa-miR-6807-5p hsa-miR-6855-3p hsa-miR-6857-3p

microRNA set: FBXO33
